# retinal macular dystrophy 4

Organism: Rattus norvegicus
Source: Alliance of Genome Resources disease annotations
Evidence codes: IEA electronic annotation

A retinal macular dystrophy characterized by late-onset macular degeneration, with multiple drusen-like deposits, macular geographic atrophy, and choroidal neovascularization that has material basis in heterozygous mutation in the CLEC3B gene on chromosome 3p21.

Associated genes (1):
- Clec3b (C-type lectin domain family 3, member B): implicated via orthology, IEA based on CLEC3B (Hsa)

Identifier: DOID:0070441
Synonyms: MCDR4
Parent terms: is a retinal macular dystrophy
